FAD diphosphatase activity
Danio rerio, Gene Ontology annotations

Catalysis of the reaction: FAD + H2O = AMP + FMN.

Identifier: GO:0047884
Synonyms: FAD pyrophosphatase activity; FAD pyrophosphohydrolase activity
Parent terms: is a dinucleotide phosphatase activity
Aspect: molecular function
Evidence codes: IEA electronic annotation; ISS sequence or structural similarity

Genes annotated directly (1):
- flad1 (flavin adenine dinucleotide synthetase 1): enables, IEA; ISS
